# D-lactate dehydrogenase (NAD+) activity

Organism: Homo sapiens
Source: Gene Ontology annotations
Aspect: molecular function
Evidence codes: IBA biological aspect of ancestor

Catalysis of the reaction: (R)-lactate + NAD+ = H+ + NADH + pyruvate.

Genes annotated directly (1):
- LDHD (lactate dehydrogenase D): enables, IBA

Identifier: GO:0008720
Parent terms: is a D-lactate dehydrogenase activity; is a (2R)-2-hydroxyacid dehydrogenase (NAD+) activity
